inherited metabolic disorder
Homo sapiens, Alliance of Genome Resources disease annotations

A disease of metabolism that is characterized by enzyme deficiency or accumulation of enzymes or toxins which interfere with normal function due to inherited enzyme abnormality.

Identifier: DOID:655
Synonyms: Inborn Errors of Metabolism; inborn metabolism disorder; Inborn Metabolism Error; metabolic hereditary disorder; metabolism, inborn errors
Parent terms: is a disease of metabolism; is a genetic disease
Child terms with annotated genes: aceruloplasminemia (1); vitamin metabolic disorder (23); pyrimidine metabolic disorder (3); congenital nonspherocytic hemolytic anemia 4 (1); congenital nonspherocytic hemolytic anemia 5 (1); congenital secretory chloride diarrhea 1 (1); familial hypocalciuric hypercalcemia (3); congenital secretory sodium diarrhea 3 (1); infantile hypercalcemia 2 (1); infantile hypercalcemia 1 (1); hyposulfatemia with skeletal dysplasia (1); poor metabolism of thiopurines (2); trimethylaminuria (1); warfarin resistance (3); warfarin sensitivity (2); immunoglobulin light chain amyloidosis (3); aromatase excess syndrome (1); dopamine beta-hydroxylase deficiency (4); type 1 diabetes mellitus 2 (3); hyperphosphatemic familial tumoral calcinosis (4); sepiapterin reductase deficiency (1); congenital leptin deficiency (1); isolated elevated serum creatine phosphokinase levels (2); isolated hyperchlorhidrosis (1); overhydrated hereditary stomatocytosis (1); Gordon Holmes syndrome (3); Greenberg dysplasia (1); familial erythrocytosis 8 (1); enterokinase deficiency (1); immunodeficiency 43 (1); porphyria (20); plasma protein metabolism disease (25); bilirubin metabolic disorder (54); carbohydrate metabolic disorder (1324); lipid metabolism disorder (535); lysosomal storage disease (367); progeria (17); renal tubular transport disease (90); purine-pyrimidine metabolic disorder (31); mitochondrial metabolism disease (306); metal metabolism disorder (70); N Acetyltransferase Deficiency (2); Familial Amyloidosis (14); Hereditary Hyperbilirubinemia (5); Metabolic Brain Diseases, Inborn (235); Amino Acid Transport Disorders, Inborn (3); peroxisomal disease (46); cerebral amyloid angiopathy (8); amino acid metabolic disorder (243)
Further genes annotated only to more specific terms: 2237
Evidence codes: IAGP association of genotype and phenotype; IEP expression pattern

Associated genes (23):
- NDUFS1 (NADH:ubiquinone oxidoreductase core subunit S1): implicated, IAGP PMID:11349233
- NDUFS2 (NADH:ubiquinone oxidoreductase core subunit S2): implicated, IAGP PMID:11220739
- F10 (coagulation factor X): marker, IEP PMID:22624582
- SUOX (sulfite oxidase): implicated, IAGP PMID:12112661
- LYZ (lysozyme): implicated, IAGP PMID:12675840; IAGP PMID:8464497; IAGP
- DDC (dopa decarboxylase): implicated, IAGP PMID:20505134
- FGA (fibrinogen alpha chain): implicated, IAGP PMID:8097946
- LIG1 (DNA ligase 1): implicated, IAGP PMID:1351188
- SLC22A5 (solute carrier family 22 member 5): implicated, IAGP PMID:3974805
- CST3 (cystatin C): implicated, IAGP PMID:3517880
- APOA1 (apolipoprotein A1): marker, IEP PMID:22495291
- FMO3 (flavin containing dimethylaniline monoxygenase 3): implicated, IAGP PMID:9536088
- BCHE (butyrylcholinesterase): implicated, IAGP PMID:2915989; IAGP PMID:9694584; IAGP
- MMAB (metabolism of cobalamin associated B): implicated, IAGP PMID:12471062
- F2 (coagulation factor II, thrombin): marker, IEP PMID:22624582
- UQCRB (ubiquinol-cytochrome c reductase binding protein): implicated, IAGP PMID:12709789
- TTR (transthyretin): implicated, IAGP PMID:15995833
- GPHN (gephyrin): implicated, IAGP PMID:12754701
- CALR (calreticulin): implicated, IAGP PMID:27013444
- GSN (gelsolin): implicated, IAGP PMID:2175344
- HSD11B2 (hydroxysteroid 11-beta dehydrogenase 2): implicated, IAGP PMID:9683587
- MC2R (melanocortin 2 receptor): implicated, IAGP PMID:12213892; IAGP PMID:8094489
- TBX19 (T-box transcription factor 19): implicated, IAGP PMID:11290323

Associated genes: implicated, IAGP (32):
- SLC13A3 (solute carrier family 13 member 3)
- AFP (alpha fetoprotein)
- SLC25A19 (solute carrier family 25 member 19)
- CES1 (carboxylesterase 1)
- SHPK (sedoheptulokinase)
- KLK1 (kallikrein 1)
- CHIT1 (chitinase 1)
- LYSET (lysosomal enzyme trafficking factor)
- KCNJ16 (potassium inwardly rectifying channel subfamily J member 16)
- MPO (myeloperoxidase)
- MLYCD (malonyl-CoA decarboxylase)
- ACP2 (acid phosphatase 2, lysosomal)
- TPK1 (thiamin pyrophosphokinase 1)
- NR3C1 (nuclear receptor subfamily 3 group C member 1)
- HAGH (hydroxyacylglutathione hydrolase)
- CYP2C19 (cytochrome P450 family 2 subfamily C member 19)
- HADH (hydroxyacyl-CoA dehydrogenase)
- FUT6 (fucosyltransferase 6)
- ADIPOQ (adiponectin, C1Q and collagen domain containing)
- ITPA (inosine triphosphatase)
- LDHD (lactate dehydrogenase D)
- FDFT1 (farnesyl-diphosphate farnesyltransferase 1)
- SLC16A1 (solute carrier family 16 member 1)
- LDHB (lactate dehydrogenase B)
- SLC28A1 (solute carrier family 28 member 1)
- LEPR (leptin receptor)
- SQOR (sulfide quinone oxidoreductase)
- CYP2D6 (cytochrome P450 family 2 subfamily D member 6 (gene/pseudogene))
- PHYKPL (5-phosphohydroxy-L-lysine phospho-lyase)
- CA5A (carbonic anhydrase 5A)
- CYP2B6 (cytochrome P450 family 2 subfamily B member 6)
- LTC4S (leukotriene C4 synthase)
